# Spleen neoplasm

Organism: Homo sapiens
Source: Enrichr library Rare Diseases AutoRIF Gene Lists
Set type: genes associated with a disease
Resource: https://amp.pharm.mssm.edu/geneshot/

Genes (111):
SRC CD38 MPL CD52 CD86 CXCR4 PDCD1 CD68 CD80 MIP RAG2 ITCH EPCAM BRAF HLA-A CD163 GAN APCS JAK1 CXCL10 BAX CEACAM5 CD5 C2 MEN1
SCT MLH1 MSH2 JAK2 KLF2 TYR CSF3R CXCL12 TPO GEM C3 IL6 IL18 CD79B KIT TLR4 ERBB2 SP2 KY TG PMEL CA2 CD7 SYK ICAM1
MDM2 MYD88 APC POLE MYC IL10 F10 FLT3 CD4 MTOR CD1A STAT3 GPI NOTCH2 IL15 CD79A MSC RAN PAX5 MLANA CD40 ABL1 CD19 FAS CD27
ALK PTEN NOTCH1 TP53 MKI67 C6 NODAL CD22 CD28 FOXP3 TGFB1 COIL CCND1 MUC1 PML TNF PCNA CASP3 LPL CD69 CD44 HCCS BCR BCL6 IL2
CD34 AFP KRAS EGFR CD2 REN CD14 PTGS2 BAD GAL BCL2
